# microtubule bundle formation

Organism: Mus musculus
Source: Gene Ontology annotations
Aspect: biological process
Evidence codes: IBA biological aspect of ancestor; IDA direct assay; IEA electronic annotation; IGI genetic interaction; IMP mutant phenotype; ISO sequence orthology; ISS sequence or structural similarity

A process that results in a parallel arrangement of microtubules.

Genes annotated directly (29):
- Fes (Fes proto-oncogene, tyrosine kinase): acts upstream of or within, IDA PMID:14551201
- Ttll6 (tubulin tyrosine ligase-like family, member 6): acts upstream of or within, IGI with Katna1 PMID:20530212 | involved in, IBA
- Trim36 (tripartite motif-containing 36): acts upstream of or within, ISO PMID:26671463
- Tppp2 (tubulin polymerization-promoting protein family member 2): involved in, IBA
- Katna1 (katanin p60 (ATPase-containing) subunit A1): acts upstream of or within, IGI with Ttll6 PMID:20530212
- Gas2l1 (growth arrest-specific 2 like 1): involved in, IBA; ISO; ISS PMID:12584248
- Trim46 (tripartite motif-containing 46): acts upstream of or within, IMP PMID:26671463; ISO PMID:26671463 | involved in, IBA
- Mtcl1 (microtubule crosslinking factor 1): involved in, IDA PMID:23902687; IBA
- Clasp1 (CLIP associating protein 1): involved in, ISO
- Nckap5 (NCK-associated protein 5): involved in, IBA
- Spef1 (sperm flagellar 1): involved in, IDA PMID:30535028
- Spast (spastin): involved in, ISS; ISO
- Mapre1 (microtubule-associated protein, RP/EB family, member 1): involved in, IDA PMID:24706950
- Chp1 (calcineurin-like EF hand protein 1): involved in, ISS
- Zfp207 (zinc finger protein 207): involved in, ISS
- Map7 (microtubule-associated protein 7): acts upstream of or within, IMP (occurs in Sertoli cell) PMID:10837026
- Clip1 (CAP-GLY domain containing linker protein 1): involved in, ISS; ISO
- Aaas (achalasia, adrenocortical insufficiency, alacrimia): involved in, IBA; IEA; ISO; ISS PMID:26246606
- Capn6 (calpain 6): involved in, IMP PMID:17210638
- Prc1 (protein regulator of cytokinesis 1): acts upstream of or within, ISO PMID:26671463
- Map2 (microtubule-associated protein 2): acts upstream of or within, IMP PMID:11581286
- Map1b (microtubule-associated protein 1B): acts upstream of or within, IMP PMID:11581286 | involved in, ISO; IEA
- Ttll13 (tubulin tyrosine ligase-like family, member 13): involved in, IBA
- Ccser2 (coiled-coil serine rich 2): acts upstream of or within, IDA PMID:22673506 | involved in, IBA
- Nav1 (neuron navigator 1): acts upstream of or within, IDA PMID:15797708 | involved in, IBA
- Mark4 (MAP/microtubule affinity regulating kinase 4): involved in, ISS; IEA
- Psrc1 (proline/serine-rich coiled-coil 1): involved in, IDA PMID:17310996
- Map1s (microtubule-associated protein 1S): involved in, IEA; ISO; ISS PMID:15528209
- Ccdc88c (coiled-coil domain containing 88C): acts upstream of or within, IMP PMID:33929515

Genes annotated directly: involved in, ISS; IEA; ISO (4):
- Ccdc66 (coiled-coil domain containing 66)
- Kif20a (kinesin family member 20A)
- Numa1 (nuclear mitotic apparatus protein 1)
- Plk1 (polo like kinase 1)

Genes annotated directly: involved in, ISS; IBA; IEA; ISO (5):
Cdk5rap2 Gas2l2 Nckap5l Tppp Tppp3

Further genes annotated to more specific terms (118):
Ak7, Armc2, Axdnd1, Bbof1, Bbs2, Cc2d2a, Ccdc13, Ccdc146, Ccdc39, Ccdc40, Ccdc57, Ccdc63, Cep131, Cfap100, Cfap157, Cfap20, Cfap206, Cfap43, Cfap44, Cfap46, Cfap47, Cfap57, Cfap58, Cfap65, Cfap69,
Cfap73, Cfap74, Cfap91, Cfap97d1, Clxn, Cplane2, Daw1, Dcx, Dnaaf1, Dnaaf10, Dnaaf11, Dnaaf19, Dnaaf2, Dnaaf3, Dnaaf4, Dnaaf5, Dnaaf6, Dnaaf6rt, Dnah1, Dnah12, Dnah17, Dnah2, Dnah3, Dnah5, Dnah7a,
Dnah7b, Dnah7c, Dnah8, Dnai1, Dnai2, Dnai3, Dnai4, Dnajb13, Dnal1, Dnhd1, Drc1, Drc2, Drc4, Drc7, Fbxo24, Foxj1, Fsip1, Fsip2, Hoatz, Hydin, Ift38, Ift46, Ift56, Ift88, Iqcg,
Jhy, Lrguk, Lrrc23, Lrrc46, Meig1, Mns1, Neurl1a, Odad1, Odad2, Odad3, Odad4, Ofd1, Pdcl2, Pierce1, Pierce2, Pla2g3, Rp1, Rp1l1, Rsph1, Rsph4a, Rsph6a, Rsph9, Spaca9, Spag1, Spag16,
Spag17, Spag6l, Spef2, Stk36, Tbc1d21, Tbc1d32, Tekt2, Togaram1, Tpgs1, Ttc12, Ttll1, Ttll3, Ttll5, Ttll8, Ube2b, Ulk4, Zmynd10, Zmynd12

Identifier: GO:0001578
Synonyms: microtubule bundling
Parent terms: is a microtubule cytoskeleton organization
Child terms with annotated genes: axoneme assembly (119)
